Organism: Sus scrofa
Source: Gene Ontology annotations
Aspect: biological process
Evidence codes: IBA biological aspect of ancestor; IEA electronic annotation

Genes annotated directly (4):
- SERPINE2 (serpin family E member 2): involved in, IBA; IEA
- THBS1 (thrombospondin 1): involved in, IEA
- SERPINE1 (serpin family E member 1): involved in, IBA; IEA
- CTSZ (cathepsin Z): involved in, IEA

GO term: negative regulation of plasminogen activation
Any process that decreases the rate, frequency or extent of plasminogen activation. Plasminogen activation is the process in which plasminogen is processed to plasmin.
Identifier: GO:0010757
Parent terms: is a regulation of plasminogen activation; is a negative regulation of protein processing
Regulates: negatively regulates plasminogen activation
